Organism: Rattus norvegicus
Source: Rat Genome Database disease ontology annotations
Evidence codes: ISO sequence orthology

Genes annotated directly (3):
- RT1-Ba (RT1 class II, locus Ba): susceptibility, ISO PMID:21388354
- RT1-Bb (RT1 class II, locus Bb): susceptibility, ISO PMID:21388354
- RT1-Db1 (RT1 class II, locus Db1): susceptibility, ISO PMID:21388354

Disease: autoimmune polyendocrine syndrome type 2
An autoimmune polyendocrine syndrome that is characterized by abnormal functioning of the immune system that causes auto-reactivity against endocrine organs. It is more heterogeneous and has not been linked to one gene.
Identifier: DOID:0050168
Synonyms: APS2; autoimmune polyendocrine syndrome type II; autoimmune polyglandular syndrome type II; multiple endocrine deficiency syndrome, type 2; polyglandular autoimmune syndrome, type 2; polyglandular deficiency syndrome, type 2
Parent terms: is a autoimmune polyendocrine syndrome
